phosphorylation-dependent protein binding
Xenopus laevis, Gene Ontology annotations

Binding to a protein upon phosphorylation of the target protein.

Identifier: GO:0140031
Parent terms: is a modification-dependent protein binding
Aspect: molecular function
Evidence codes: ISS sequence or structural similarity

Genes annotated directly: enables, ISS (4):
nbn.L, topbp1.L, ywhag.L, ywhag.S
